Disease: ASA intolerant asthma
Species: Homo sapiens
Database: DisGeNET, all sources
UMLS: C0543699
Class: Disease or Syndrome

Score below 0.1, mostly text-mined (9):
ALOX5, ALOX5AP, ARSA, HLA-DPA1, HLA-DPB1, HLA-DRB3, LTC4S, TBXA2R, CYSLTR1
